Organism: Homo sapiens
Source: miEAA, GO Annotations indirect mature

microRNAs (47):
- hsa-miR-93-5p
- hsa-miR-520e-3p
- hsa-miR-372-3p
- hsa-miR-4707-3p
- hsa-miR-5589-5p
- hsa-miR-150-5p
- hsa-miR-449b-3p
- hsa-miR-520g-3p
- hsa-miR-7107-5p
- hsa-miR-4793-3p
- hsa-miR-520d-3p
- hsa-miR-302b-3p
- hsa-miR-5089-5p
- hsa-miR-302e
- hsa-miR-4731-5p
- hsa-miR-4691-3p
- hsa-miR-526b-3p
- hsa-miR-302a-3p
- hsa-miR-3934-5p
- hsa-miR-520h
- hsa-miR-106a-5p
- hsa-miR-619-5p
- hsa-miR-4252
- hsa-miR-7703
- hsa-miR-1913
- hsa-miR-520b-3p
- hsa-miR-520c-3p
- hsa-miR-302d-3p
- hsa-miR-520a-3p
- hsa-miR-17-5p
- hsa-miR-106b-5p
- hsa-miR-186-3p
- hsa-miR-20a-5p
- hsa-miR-519d-3p
- hsa-miR-20b-5p
- hsa-miR-373-3p
- hsa-miR-6778-3p
- hsa-miR-764
- hsa-miR-125a-3p
- hsa-miR-1234-3p
- hsa-miR-5186
- hsa-miR-508-5p
- hsa-miR-6506-5p
- hsa-miR-18a-3p
- hsa-miR-302c-3p
- hsa-miR-512-3p
- hsa-miR-324-3p

microRNA set: regulation of phosphatidylethanolamine metabolic process (GO:0150175)
